Organism: Homo sapiens
Source: Harmonizome dataset GAD Gene-Disease Associations
Association: gene-disease associations curated from genetic association studies
Measurement: genetic association by data aggregation from genome-wide association and other genetic association studies

Genes (30):
- LIN28B (lin-28 RNA binding posttranscriptional regulator B)
- RORA (RAR related orphan receptor A)
- BEGAIN (brain enriched guanylate kinase associated)
- CCDC85A (coiled-coil domain containing 85A)
- MCM8 (minichromosome maintenance 8 homologous recombination repair factor)
- CRTC1 (CREB regulated transcription coactivator 1)
- ESR2 (estrogen receptor 2)
- SLC14A2 (solute carrier family 14 member 2)
- PHF21A (PHD finger protein 21A)
- EEFSEC (eukaryotic elongation factor, selenocysteine-tRNA specific)
- SHBG (sex hormone binding globulin)
- TRIM66 (tripartite motif containing 66)
- IQCH (IQ motif containing H)
- SYCP2L (synaptonemal complex protein 2 like)
- RXRG (retinoid X receptor gamma)
- ESR1 (estrogen receptor 1)
- FTO (FTO alpha-ketoglutarate dependent dioxygenase)
- RBM6 (RNA binding motif protein 6)
- KLHDC8B (kelch domain containing 8B)
- KDM3B (lysine demethylase 3B)
- LRP1B (LDL receptor related protein 1B)
- LEP (leptin)
- SKOR2 (SKI family transcriptional corepressor 2)
- BRSK1 (BR serine/threonine kinase 1)
- ECE2 (endothelin converting enzyme 2)
- CYP1B1 (cytochrome P450 family 1 subfamily B member 1)
- ZNF483 (zinc finger protein 483)
- OLFM2 (olfactomedin 2)
- GAB2 (GRB2 associated binding protein 2)
- UIMC1 (ubiquitin interaction motif containing 1)

Gene set: menarche
